Organism: Homo sapiens
Source: Rat Genome Database disease ontology annotations
Evidence codes: IAGP association of genotype and phenotype

Genes annotated directly (1):
- KCNN2 (potassium calcium-activated channel subfamily N member 2): IAGP from ClinVar; IAGP from OMIM; IAGP from ClinVar PMID:25741868

Disease: myoclonic dystonia 34
A dystonia characterized by childhood-onset dystonia primarily involving the hands and neck, with a fast tremor with superimposed myoclonus that has material basis in heterozygous mutation in the KCNN2 gene on chromosome 5q22.
Identifier: DOID:0060957
Synonyms: DYT34
Parent terms: is a autosomal dominant disease; is a myoclonic dystonia
